Organism: Bos taurus
Source: Gene Ontology annotations
Aspect: molecular function
Evidence codes: IBA biological aspect of ancestor; IEA electronic annotation; ISS sequence or structural similarity

Genes annotated directly (3):
- LMCD1 (LIM and cysteine rich domains 1): enables, ISS; IBA
- URI1 (URI1 prefoldin like chaperone): enables, IBA; IEA; ISS
- UXT (ubiquitously expressed prefoldin like chaperone): enables, IEA; ISS; IBA

Genes annotated directly: enables, IEA (60):
ANKRD1, ARK2N, ATF7IP, BRD7, CBFA2T3, CEBPG, CHD4, CIRSR, CNOT7, CREBBP, DAXX, DDX54, DEAF1, ELANE, FOXH1, FOXP3, GPS2, HDAC1, HDAC3, HDAC7, HIF1AN, HR, HSBP1, HSBP1L1, JAZF1,
KDM1A, KDM5B, LOC786363, MAD2L2, MAP3K10, NCOR1, NCOR2, NIPBL, NOC2L, NPAT, PIAS4, PRDM8, RCOR1, RUNX1T1, RUVBL2, RYBP, SDR16C5, SETD5, SFMBT1, SFMBT2, SMAD7, SMARCA4, SMYD1, SPEN, TBL1X,
TBL1XR1, TLE2, TLE3, TLE5, TRIB3, TRIM28, WNT4, ZMYND11, ZMYND8, ZNF451

Genes annotated directly: enables, IEA; IBA (9):
BEND6, CBFA2T2, CTBP1, CTBP2, PHF12, SAP18, SCAI, SIN3A, SIN3B

Genes annotated directly: enables, IBA; IEA (15):
- NRIP1 (nuclear receptor interacting protein 1)
- SIRT1 (sirtuin 1)
- ATN1 (atrophin 1)
- BCL3
- RCOR2
- ZFPM2 (zinc finger protein, FOG family member 2)
- NR0B2 (nuclear receptor subfamily 0 group B member 2)
- NR0B1 (nuclear receptor subfamily 0 group B member 1)
- HIPK2 (homeodomain interacting protein kinase 2)
- RERE (arginine-glutamic acid dipeptide repeats)
- IRF2BP2 (interferon regulatory factor 2 binding protein 2)
- ZNF366 (zinc finger protein 366)
- YAP1 (Yes1 associated transcriptional regulator)
- PARP9 (poly(ADP-ribose) polymerase family member 9)
- SAP30 (Sin3A associated protein 30)

Genes annotated directly: enables, IBA (28):
A0A3Q1MMC8, BCORL1, CASP8AP2, MIDEAS, MYBBP1A, KCTD1, MTA3, WTIP, F1MEW7, ID3, ZNF541, MIER2, ZFPM1, KCTD15, ID2, PARP14, PARP10, PHF24, SAP30L, LOC100299757, ID4, F1MH28, MIER3, EID2, TRERF1,
MTA1, FHL2, CABIN1

Genes annotated directly: enables, ISS (5):
- HSPA1A (heat shock protein family A (Hsp70) member 1A)
- PRMT5 (protein arginine methyltransferase 5)
- CCND1 (cyclin D1)
- RBFOX2 (RNA binding fox-1 homolog 2)
- HMGA2 (high mobility group AT-hook 2)

Genes annotated directly: enables, ISS; IEA (4):
- C1QBP (complement C1q binding protein)
- CITED2 (Cbp/p300 interacting transactivator with Glu/Asp rich carboxy-terminal domain 2)
- MED1 (mediator complex subunit 1)
- SNW1 (SNW domain containing 1)

Genes annotated directly: enables, ISS; IBA; IEA (4):
- BASP1 (brain abundant membrane attached signal protein 1)
- LIMD1 (LIM domain containing 1)
- AJUBA (ajuba LIM protein)
- DNAJB1 (DnaJ heat shock protein family (Hsp40) member B1)

GO term: transcription corepressor activity
A transcription coregulator activity that represses or decreases the transcription of specific gene sets via binding to a DNA-binding transcription factor at a specific genomic locus, either on its own or as part of a complex. Corepressors often act by altering chromatin structure and modifications. For example, one class of transcription corepressors modifies chromatin structure through covalent modification of histones. A second class remodels the conformation of chromatin in an ATP-dependent fashion. A third class modulates interactions of DNA-bound DNA-binding transcription factors with other transcription coregulators.
Identifier: GO:0003714
Synonyms: transcription co-repressor activity
Parent terms: is a transcription coregulator activity
